Phenotype: hypospadia
Species: Mus musculus
Database: Mouse Genome Informatics, Mammalian Phenotype annotations of single-gene genotypes
Description: a urethral opening located below the normal location; in males, the abnormally placed opening is usually on the ventral surface of the penis, and in females, the abnormally placed opening is usually in the vagina
Identifier: MP:0003124
Synonyms: hypospadias; hypospadis
Parent terms: is a abnormal external urethral orifice morphology
Child terms with annotated genes: penile hypospadia (1); perineal hypospadia (2)

Genes whose perturbation gives this phenotype (8):
- Hoxa13 (homeobox A13): Hoxa13<tm1.1Mrc>/Hoxa13<tm1.1Mrc> PMID:12783783
- Gt(ROSA)26Sor (gene trap ROSA 26, Philippe Soriano): Gt(ROSA)26Sor<tm3(tetO-EGFP,-RNAi:T)Bgh>/Gt(ROSA)26Sor PMID:22995555
- Fgfr2 (fibroblast growth factor receptor 2): Fgfr2<tm3Dsn>/Fgfr2<tm3Dsn> PMID:15843416
- Efnb2 (ephrin B2): Efnb2<tm1Henk>/Efnb2<tm1Henk> PMID:15223334; Efnb2<tm1Henk>/Efnb2<+> PMID:15223334; Efnb2<tm1Henk>/Efnb2<tm2.1Henk> PMID:21539827; 1 more
- Fkbp4 (FK506 binding protein 4): Fkbp4<tm1Dvds>/Fkbp4<tm1Dvds> PMID:15831525
- Sp8 (trans-acting transcription factor 8): Sp8<tm1Smb>/Sp8<tm1Smb> PMID:23358455
- Fgf10 (fibroblast growth factor 10): Fgf10<tm1Wss>/Fgf10<tm1Wss> PMID:15843416
- Ephb2 (Eph receptor B2): Ephb2<tm2Paw>/Ephb2<tm2Paw> PMID:15223334
